Organism: Mus musculus
Source: Alliance of Genome Resources disease annotations
Evidence codes: IEA electronic annotation

Associated genes (1):
- Mat1a (methionine adenosyltransferase 1A): implicated via orthology, IEA based on MAT1A (Hsa)

Further genes annotated to more specific terms (4):
Adk, Ahcy, Ahcyl, Gnmt

Disease: hypermethioninemia
An amino acid metabolic disorder that involves an excess of the amino acid methionine, in the blood. This condition can occur when methionine is not broken down properly in the body.
Identifier: DOID:0050544
Synonyms: deficiency of methionine adenosyltransferase; Hepatic Methionine Adenosyltransferase Deficiency; Hypermethioninemia, Isolated Persistent; MAT1A-RELATED CONDITION; MAT DEFICIENCY; MAT I/III DEFICIENCY
Parent terms: is a amino acid metabolic disorder
Child terms with annotated genes: glycine N-methyltransferase deficiency (1); hypermethioninemia due to adenosine kinase deficiency (1); hypermethioninemia with deficiency of S-adenosylhomocysteine hydrolase (2)
